Organism: Homo sapiens
Source: Harmonizome dataset HMDB Metabolites of Enzymes
Set type: metabolite
Association: protein-metabolite associations by manual literature curation
Measurement: association by literature curation

Genes (34):
- APOA1 (apolipoprotein A1)
- APOA4 (apolipoprotein A4)
- APOA5 (apolipoprotein A5)
- APOB (apolipoprotein B)
- APOC3 (apolipoprotein C3)
- APOE (apolipoprotein E)
- CD36 (CD36 molecule (CD36 blood group))
- CEL (carboxyl ester lipase)
- CES1 (carboxylesterase 1)
- CETP (cholesteryl ester transfer protein)
- CPT1A (carnitine palmitoyltransferase 1A)
- CPT1B (carnitine palmitoyltransferase 1B)
- CPT2 (carnitine palmitoyltransferase 2)
- DGAT1 (diacylglycerol O-acyltransferase 1)
- DGAT2 (diacylglycerol O-acyltransferase 2)
- LIPA (lipase A, lysosomal acid type)
- LIPC (lipase C, hepatic type)
- LIPE (lipase E, hormone sensitive type)
- LIPF (lipase F, gastric type)
- LIPG (lipase G, endothelial type)
- LPL (lipoprotein lipase)
- MGLL (monoglyceride lipase)
- MOGAT1 (monoacylglycerol O-acyltransferase 1)
- MOGAT2 (monoacylglycerol O-acyltransferase 2)
- MOGAT3 (monoacylglycerol O-acyltransferase 3)
- MTTP (microsomal triglyceride transfer protein)
- P4HB (prolyl 4-hydroxylase subunit beta)
- PLB1 (phospholipase B1)
- PNLIP (pancreatic lipase)
- PNLIPRP1 (pancreatic lipase related protein 1)
- PNLIPRP2 (pancreatic lipase related protein 2 (gene/pseudogene))
- PNPLA3 (patatin like domain 3, 1-acylglycerol-3-phosphate O-acyltransferase)
- PNPLA4 (patatin like domain 4, phospholipase and triacylglycerol lipase)
- SLC27A1 (solute carrier family 27 member 1)

Set: TG(15:0/18:3(9Z,12Z,15Z)/20:5(5Z,8Z,11Z,14Z,17Z))
Link: http://www.hmdb.ca/metabolites/HMDB43652
